Organism: Candida parapsilosis CDC317
Source: Gene Ontology annotations
Aspect: molecular function
Evidence codes: IEA electronic annotation

Genes annotated directly (1):
- UGT51C1 (Ugt51c1p): enables, IEA

Further genes annotated to more specific terms (4):
GPI1 CHS8 FKS2 GSL1

GO term: UDP-glycosyltransferase activity
Catalysis of the transfer of a glycosyl group from a UDP-sugar to a small hydrophobic molecule.
Identifier: GO:0008194
Parent terms: is a glycosyltransferase activity
Child terms with annotated genes: acetylglucosaminyltransferase activity (2); UDP-glucosyltransferase activity (2)
